chemical compound accumulation: abnormal (Calcofluor White | glycerol)
Saccharomyces cerevisiae S288C, Saccharomyces Genome Database phenotype annotations

Parent terms: is a chemical compound accumulation: abnormal

Genes whose perturbation gives this phenotype (3):
- CHS3 (chitin synthase CHS3): null, classical genetics, mutant cells do not have increased glycerol levels when treated with calcofluor white whereas wt cel PMID:10762242
- PBS2 (mitogen-activated protein kinase kinase PBS2): null, classical genetics, mutant cells do not have increased glycerol levels when treated with calcofluor white whereas wt cel PMID:10762242
- HOG1 (mitogen-activated protein kinase HOG1): null, classical genetics, mutant cells do not have increased glycerol levels when treated with calcofluor white whereas wt cel PMID:10762242
